Streptomyces carzinostaticus: curated Gene Ontology annotations
Source: UniProt-GOA
Evidence codes: IDA direct assay

antibiotic biosynthetic process (biological process, GO:0017000)
- ncsB1 (2,7-dihydroxy-5-methyl-1-naphthoate 7-O-methyltransferase): involved in, IDA PMID:18387946
- ncsB2 (2-hydroxy-7-methoxy-5-methyl-1-naphthoate--CoA ligase): involved in, IDA PMID:17539640

O-methyltransferase activity (molecular function, GO:0008171)
- ncsB1: enables, IDA PMID:18387946

acid-thiol ligase activity (molecular function, GO:0016878)
- ncsB2: enables, IDA PMID:17539640

oxidoreductase activity, acting on paired donors, with incorporation or reduction of molecular oxygen (molecular function, GO:0016705)
- ncsB3 (2-hydroxy-5-methyl-1-naphthoate 7-hydroxylase): enables, IDA PMID:20735485
